GO term: siRNA-mediated gene silencing by inhibition of translation
Species: Arabidopsis thaliana
Database: Gene Ontology annotations
Description: An siRNA-mediated post-transcriptional gene silencing pathway that blocks the translation of target mRNAs into proteins. Once incorporated into a RNA-induced silencing complex (RISC), an siRNA will typically mediate repression of translation if the siRNA perfectly complements elements located in the 3' untranslated region of target mRNAs.
Identifier: GO:0070549
Synonyms: RNA interference, negative regulation of translation
Parent terms: is a negative regulation of translation; is a siRNA-mediated post-transcriptional gene silencing
Aspect: biological process
Evidence codes: IMP mutant phenotype

Genes annotated directly (3):
- AGO1 (Stabilizer of iron transporter SufD / Polynucleotidyl transferase): involved in, IMP (has input NIA2; has input NIA1) PMID:32376953
- DCL2 (dicer-like 2): acts upstream of positive effect, IMP PMID:32376953
- RDR6 (RNA-dependent RNA polymerase 6): acts upstream of positive effect, IMP PMID:32376953
